protein branched polyubiquitination
Danio rerio, Gene Ontology annotations

A protein ubiquitination process in which ubiquitin monomers are attached to a protein, and then ubiquitin polymers are formed by linkages between lysine residues at various positions of the ubiquitin monomers, forming branched linkages, such as K11/K48- or K11/K63-linked chains.

Identifier: GO:0141198
Parent terms: is a protein polyubiquitination
Aspect: biological process
Evidence codes: IEA electronic annotation; ISS sequence or structural similarity

Genes annotated directly (3):
- cdc26 (cell division cycle 26 homolog): involved in, ISS
- anapc4 (anaphase promoting complex subunit 4): involved in, IEA
- anapc15 (anaphase promoting complex subunit 15): involved in, ISS
